Organism: Homo sapiens
Source: miEAA, miRTarBase mature

microRNAs (61):
- hsa-miR-150-5p
- hsa-miR-6814-5p
- hsa-miR-6741-3p
- hsa-miR-524-5p
- hsa-miR-122-5p
- hsa-miR-4263
- hsa-miR-193b-3p
- hsa-miR-5584-3p
- hsa-miR-1247-3p
- hsa-miR-6874-3p
- hsa-miR-548g-3p
- hsa-miR-6890-3p
- hsa-miR-3652
- hsa-miR-1304-3p
- hsa-miR-4315
- hsa-miR-4422
- hsa-miR-1281
- hsa-miR-548ax
- hsa-miR-3129-3p
- hsa-miR-4279
- hsa-miR-5583-5p
- hsa-miR-4430
- hsa-miR-6747-3p
- hsa-miR-3616-5p
- hsa-miR-576-5p
- hsa-miR-500b-3p
- hsa-miR-1307-3p
- hsa-miR-374c-5p
- hsa-miR-655-3p
- hsa-miR-215-3p
- hsa-miR-891a-3p
- hsa-miR-3168
- hsa-miR-6499-3p
- hsa-miR-6773-3p
- hsa-miR-324-5p
- hsa-miR-548ao-5p
- hsa-miR-548av-3p
- hsa-miR-520d-5p
- hsa-miR-330-3p
- hsa-miR-4539
- hsa-miR-6778-3p
- hsa-miR-573
- hsa-miR-148b-5p
- hsa-miR-4799-5p
- hsa-miR-4485-5p
- hsa-miR-143-5p
- hsa-miR-593-5p
- hsa-miR-2276-3p
- hsa-miR-7158-3p
- hsa-miR-6879-3p
- hsa-miR-5585-5p
- hsa-miR-1976
- hsa-miR-4638-5p
- hsa-miR-3135b
- hsa-miR-5698
- hsa-miR-767-5p
- hsa-miR-4722-3p
- hsa-miR-4790-5p
- hsa-miR-504-3p
- hsa-miR-6727-3p
- hsa-miR-4724-5p

microRNA set: SGO1
